# zinc export across plasma membrane

Organism: Rattus norvegicus
Source: Gene Ontology annotations
Aspect: biological process
Evidence codes: IDA direct assay; IEA electronic annotation; IMP mutant phenotype; ISO sequence orthology; ISS sequence or structural similarity

The directed movement of zinc ions from a cell, into the extracellular region.

Genes annotated directly (4):
- Slc30a1 (solute carrier family 30 member 1): involved in, IMP PMID:19095042; IDA PMID:24951051
- Slc30a2 (solute carrier family 30 member 2): involved in, ISO
- Slc30a4 (solute carrier family 30 member 4): acts upstream of or within, ISO
- Tmem163 (transmembrane protein 163): involved in, ISS; IEA; ISO

Identifier: GO:0140882
Synonyms: zinc ion export from cell
Parent terms: is a zinc ion transmembrane transport; is a export across plasma membrane
